# clathrin coat

Organism: Homo sapiens
Source: Harmonizome dataset GO Cellular Component Annotations 2023
Set type: cellular component
Association: gene-cellular component associations from curated gene annotations
Measurement: association by literature curation

A membrane coat found on coated pits and some coated vesicles; consists of polymerized clathrin triskelions, each comprising three clathrin heavy chains and three clathrin light chains, linked to the membrane via one of the AP adaptor complexes. (Gene Ontology, GO_0030118)

Genes (17):
- AP2B1 (adaptor related protein complex 2 subunit beta 1)
- CLINT1 (clathrin interactor 1)
- CLTA (clathrin light chain A)
- CLTB (clathrin light chain B)
- CLTC (clathrin heavy chain)
- ENTHD1 (ENTH domain containing 1)
- EPN1 (epsin 1)
- EPN2 (epsin 2)
- EPN3 (epsin 3)
- EPS15 (epidermal growth factor receptor pathway substrate 15)
- EPS15L1 (epidermal growth factor receptor pathway substrate 15 like 1)
- KCNQ5 (potassium voltage-gated channel subfamily Q member 5)
- MYCBPAP (MYCBP associated protein)
- NECAP1 (NECAP endocytosis associated 1)
- NECAP2 (NECAP endocytosis associated 2)
- PICALM (phosphatidylinositol binding clathrin assembly protein)
- SYNJ1 (synaptojanin 1)

Link: http://amigo.geneontology.org/amigo/term/GO:0030118
